Set: axial mesoderm development
Species: Danio rerio
Database: FishEnrichr library Phenotype GeneRIF Predicted zscore
Set type: genes predicted for the term from their co-expression with genes already linked to it

Genes (116):
- actl6a (actin like 6A)
- akap12b (A-kinase anchoring protein 12b)
- alcamb (activated leukocyte cell adhesion molecule b)
- amotl2a (angiomotin like 2a)
- apela (apelin receptor early endogenous ligand)
- arf1 (ARF GTPase 1)
- bmp2b (bone morphogenetic protein 2b)
- bms1 (BMS1 ribosome biogenesis factor)
- ccnd1 (cyclin D1)
- cdkn1ca (cyclin dependent kinase inhibitor 1Ca)
- cdx1a (caudal type homeobox 1a)
- cdx4 (caudal type homeobox 4)
- cers2b (ceramide synthase 2b)
- chrd (chordin)
- crabp2b (cellular retinoic acid binding protein 2, b)
- ctcf (CCCTC-binding factor (zinc finger protein))
- cyp26a1 (cytochrome P450 family 26 subfamily A member 1)
- ddx27 (DEAD-box helicase 27)
- ddx39ab (DExD-box helicase 39Ab)
- dhx16 (DEAH-box helicase 16)
- dkc1 (dyskerin pseudouridine synthase 1)
- dld (deltaD)
- dlx3b (distal-less homeobox 3b)
- dpy30 (dpy-30 histone methyltransferase complex regulatory subunit)
- dvl2 (dishevelled segment polarity protein 2)
- efnb2b (ephrin B2b)
- elavl1a (ELAV like RNA binding protein 1a)
- esco2 (establishment of sister chromatid cohesion N-acetyltransferase 2)
- etv4 (ETS variant transcription factor 4)
- fbl (fibrillarin rRNA 2'-O-methyltransferase)
- fgf3 (fibroblast growth factor 3)
- fgf4 (fibroblast growth factor 4)
- fgf8a (fibroblast growth factor 8a)
- fgfr1a (fibroblast growth factor receptor 1a)
- foxa3 (forkhead box A3)
- foxc1a (forkhead box C1a)
- foxi1 (forkhead box i1)
- fzd7a (frizzled class receptor 7a)
- fzd7b (frizzled class receptor 7b)
- gar1 (GAR1 ribonucleoprotein)
- gata6 (GATA binding protein 6)
- gpc4 (glypican 4)
- greb1 (growth regulating estrogen receptor binding 1)
- gsc (goosecoid)
- gspt1l (G1 to S phase transition 1, like)
- has2 (hyaluronan synthase 2)
- hdac1 (histone deacetylase 1)
- her1 (hairy-related 1)
- her7 (hairy and enhancer of split related-7)
- her8a (hairy-related 8a)
- hes3 (hes family bHLH transcription factor 3)
- hes6 (hes family bHLH transcription factor 6)
- hoxb1a (homeobox B1a)
- hspb1 (heat shock protein family B (small) member 1)
- id1 (inhibitor of DNA binding 1, HLH protein)
- igf2bp1 (insulin like growth factor 2 mRNA binding protein 1)
- irx7 (iroquois homeobox 7)
- ism1 (isthmin 1)
- kri1 (KRI1 homolog)
- krt8 (keratin 8)
- lama1 (laminin subunit alpha 1)
- lamb1a (laminin subunit beta 1a)
- lft1 (lefty1)
- lft2 (lefty2)
- meox1 (mesenchyme homeobox 1)
- mespba (mesoderm posterior ba)
- metap2b (methionyl aminopeptidase 2b)
- msgn1 (mesogenin 1)
- myf5 (myogenic factor 5)
- nkx2.7 (NK2 transcription factor related 7)
- nog1 (noggin 1)
- nom1 (nucleolar protein with MIF4G domain 1)
- nop10 (NOP10 ribonucleoprotein homolog (yeast))
- noto (notochord homeobox)
- nucleolin (nucleolin multifunctional protein)
- olig4 (oligodendrocyte transcription factor 4)
- panx1a (pannexin 1a)
- pes1 (pescadillo ribosomal biogenesis factor 1)
- pnn (pinin, desmosome associated protein)
- polr1d (RNA polymerase I and III subunit D)
- pou5f3 (POU domain, class 5, transcription factor 3)
- prickle1a (prickle homolog 1a)
- rarab (retinoic acid receptor, alpha b)
- rax (retina and anterior neural fold homeobox)
- rbmx (RNA binding motif protein X-linked)
- ripply1 (ripply transcriptional repressor 1)
- ror2 (receptor tyrosine kinase-like orphan receptor 2)
- ruvbl2 (RuvB-like AAA ATPase 2)
- sae1 (SUMO1 activating enzyme subunit 1)
- sall4 (spalt-like transcription factor 4)
- sec31a (SEC31 homolog A, COPII coat complex component)
- selenoh (selenoprotein H)
- sfrp1a (secreted frizzled-related protein 1a)
- slc43a1a (solute carrier family 43 member 1a)
- smarca4a (SWI/SNF related BAF chromatin remodeling complex subunit ATPase 4a)
- smo (smoothened, frizzled class receptor)
- snai1a (snail family zinc finger 1a)
- snu13b (SNU13 homolog, small nuclear ribonucleoprotein b (U4/U6.U5))
- sox32 (SRY-box transcription factor 32)
- ssrp1a (structure specific recognition protein 1a)
- stm (starmaker)
- tbx16l (T-box transcription factor 16, like)
- tbxta (T-box transcription factor Ta)
- tdgf1 (teratocarcinoma-derived growth factor 1)
- tp53 (tumor protein p53)
- vangl2 (VANGL planar cell polarity protein 2)
- vox (ventral homeobox)
- vrtn (vertebrae development associated)
- wls (Wnt ligand secretion mediator)
- wnt11 (wingless-type MMTV integration site family, member 11)
- wnt3a (wingless-type MMTV integration site family, member 3A)
- wnt5b (wingless-type MMTV integration site family, member 5b)
- wnt8a (wingless-type MMTV integration site family, member 8a)
- yap1 (Yes1 associated transcriptional regulator)
- ybx1 (Y box binding protein 1)
- znfl1 (zinc finger-like gene 1)
